Hermansky-Pudlak syndrome 3
Xenopus tropicalis, Alliance of Genome Resources disease annotations

A Hermasky-Pudlak syndrome that has material basis in homozygous or compound heterozygous mutation in the HPS3 gene on chromosome 3q24.

Identifier: DOID:0060541
Synonyms: HPS3; HPS3-RELATED DISORDERS
Parent terms: is a Hermansky-Pudlak syndrome
Evidence codes: IEA electronic annotation

Associated genes (1):
- hps3 (HPS3, biogenesis of lysosomal organelles complex 2 subunit 1): implicated via orthology, IEA based on HPS3 (Hsa), Hps3 (Mmu)
